# GO0043623 cellular protein complex assembly

Organism: Homo sapiens
Source: miEAA, miRWalk GO mature

microRNAs (14):
- hsa-let-7a-5p
- hsa-miR-125a-5p
- hsa-miR-192-5p
- hsa-miR-215-5p
- hsa-miR-23a-5p
- hsa-miR-320a-3p
- hsa-miR-320c
- hsa-miR-335-5p
- hsa-miR-375-3p
- hsa-miR-484
- hsa-miR-505-3p
- hsa-miR-769-3p
- hsa-miR-92a-3p
- hsa-miR-98-5p
